# MXI1 (part 2 of 4)

Organism: Homo sapiens
Source: Harmonizome dataset ENCODE Transcription Factor Targets
Set type: transcription factor
Association: target gene-transcription factor associations by binding of transcription factor near transcription start site of gene
Measurement: transcription factor DNA-binding by ChIP-seq

MAX interactor 1, dimerization protein. Expression of the c-myc gene, which produces an oncogenic transcription factor, is tightly regulated in normal cells but is frequently deregulated in human cancers. The protein encoded by this gene is a transcriptional repressor thought to negatively regulate MYC function, and is therefore a potential tumor suppressor. This protein inhibits the transcriptional activity of MYC by competing for MAX, another basic helix-loop-helix protein that binds to MYC and is required for its function. Defects in this gene are frequently found in patients with prostate tumors. Three alternatively spliced transcripts encoding different isoforms have been described. Additional alternatively spliced transcripts may exist but the products of these transcripts have not been verified experimentally. [provided by RefSeq, Jul 2008] (NCBI Entrez Gene Database, 4601)

Genes, continued:
ANKRD12, MAPK1IP1L, KPNA2, MIR4639, PIDD1, GPRC5B, NLRP1, PITX1, GCLC, PADI3, MRPS23, CD99L2, FPGT, MIR4470, FAM162A, FURIN, AP3B1, MYRF-AS1, PARN, PARL, H2BC15, PCF11, HNRNPA1P10, KARS1, NCAPD2,
PDAP1, FOXD1, MIR4795, HPR, LOC100630918, KLHL36, MAT1A, HHIPL2, MTURN, MIR451A, APPL2, APBA1, NADSYN1, LRRC34, NRN1, PLAGL1, DOCK4, BMPR2, FERMT3, WASHC3, KCNA7, C12orf56, CHAMP1, LRSAM1, ESRRA,
ERO1B, NDUFA3, CLSTN3, ERAP2, LENG8, CFAP157, AFAP1L2, ITGB4, LDLRAD3, POLR2K, MIR4441, FLAD1, DNAJB11, LOC100507462, NSG2, ADAP1, PAMR1, CCDC169, DCUN1D2, LY75-CD302, GNB1, PRXL2A, GUSBP1, MED9, LCP2,
GBA1, CYP39A1, DSP, CDC23, DNAH10, NCAPH, ACSS2, GSX1, MYL9, CGB1, DEPDC5, NGRN, LOC100507634, ADGRA2, PHTF2, CCDC57, FOXI2, CCM2, ECE2, MTX3, ABHD14A-ACY1, GOLM2, FRRS1, MIR5100, MIR423,
FIGN, ARAP1, NDUFB6, GPR179, INTS2, C2CD4C, LSM12, MSL2, FAM24B-CUZD1, MACROD1, NUDT1, ATP13A1, METTL18, MFSD2B, FCHO2, OPLAH, PITPNM1, EEF1AKMT1, ACTR1B, MAP3K2, ACAD11, EAPP, HLA-DQB1, C1RL-AS1, ELOVL4,
ARHGEF2, CKLF, RUMY4, HECTD3, POMT1, FZD1, CYP24A1, ABT1, HES4, GMDS, DNAJB2, MIR1258, MMACHC, C6orf62, KIN, GDF15, AKAP9, ARL4A, NPM2, FAF2, NCKIPSD, LRP1B, FUBP3, MTERF2, PGLYRP4,
DNAJC7, CCDC198, MIMS1, CCDC158, CELSR2, INTS3, EFNA3, BTN3A1, LPGAT1, MYCNOS, GPR137C, COXFA4L3, EMG1, POLB, ADGRD1, CLDN9, ESRG, PCGF1, DTD1, MAPK1, ABTB1, MIR3065, PARD6G, GPBP1, H4C16,
AMPH, PPM1E, GRN, BEX1, MIR4707, CCDC97, BORCS8-MEF2B, NCOA4, BUB1B, GMEB1, CLASP1, LOC100131691, BCL2L2, FANCA, PDE7A, MIR424, DESI1, DHRS3, MEX3D, MIR670, FUNDC2, GZF1, MPND, MSI2, PALS2,
JAK1, CCDC174, DOK3, LAMTOR1, GPRIN3, NFE2L3, DHX16, ASF1A, ECPAS, C17orf78, IGSF11, MIR320A, ACOT2, FLJ36000, NAF1, ERCC5, MIR933, FDX2, PIGO, ATP5PO, DOK2, LRFN3, JAZF1-AS1, ADGRV1, LOC100506801,
CHLSN, NIPAL1, CXCR3, PCDH12, CIAO2A, PRKCG, INTS6, MIR4314, KCNG1, C22orf31, MED13, ORAI3, AMBRA1, CNOT10, PABPC1L, ITM2B, DHCR24, FAM217B, FAM53A, PLEKHH3, AREL1, EIF3L, MBNL3, CSRNP1, PPIL1,
FCRL6, PDGFC, FHIP2B, LLGL1, MFSD11, LOC643339, LRRIQ1, GSTA4, OTUD4, ATG7, MATN4, ASCC3, CFAP53, FAF1, DDX50, CDKL4, PGS1, C14orf119, HOXC13, KCNA6, EPHB2, PGM3, KANK3, MIR4647, CELF6,
TWNK, APBB2, IGFLR1, PKN3, MIR1225, KDELR1, ASAP1, NEURL2, IP6K1, ANKRD46, FAM162B, CT83, DSCR4, CLYBL, PAPOLA, PCDHGC4, GPSM1, MDH2, CACNA1H, ATP6V0E2, LOC148709, ATPAF2, ADAT1, DARS2, CALD1,
GEMIN2, DHRS11, MIR658, CT62, PLAAT3, LOC646862, LOC389765, ANK2, FGFR3, ATP1A1, NUB1, ETV3, LDLR, FXYD4, ART5, LRRC70, EXO1, ARSK, L3HYPDH, FAM163A, NKX2-8, MMS19, MRPL2, CYBC1, PCED1B,
CPLX3, LRRN4, POFUT1, KIF3A, CCDC47, CEP152, SACK1D, MAPKBP1, PARM1, GRPEL1, MTHFD2L, ACAP1, ARB2BP, COQ8A, DKK3, MIR4672, CCT5, MCUR1, C2CD4A, MIR1224, HTR1A, EIF3K, MIR550A1, OGT, DDX52,
GCKR, PLCL1, FTL, PANK2, LINC00261, PLD3, GTF2E2, EIF2B4, CAMKK1, PREB, LOC730101, GEMIN7, ERCC4, CCDC13, IRF9, FERRY3, CCL25, KRTAP22-2, LOC283856, NTNG2, HAAO, LTB4R2, PEX14, MYO9A, DCDC2B,
H4C4, AKR1A1, ESR1, GGCT, CENPS-CORT, CTC1, RETREG1, HSPB3, INO80E, GPATCH4, CSPG4, ACAP3, LMO2, EXOC3L1, LOC100506023, EGFL6, ALOX12B, ANTKMT, PCSK2, HCST, MIR675, NTRK1, POLQ, HELZ2, DBNDD2,
CEP162, PARPBP, PALM3, INPP4B, PARP16, CSNK2A2, ASL, MTA1, HJURP, PRDX4, ACER2, ACAT1, TOGARAM2, ARHGEF19, JPH4, PDE1C, AKTIP, LOC100507501, CAMSAP3, MSI1, MCOLN3, C1orf56, NME3, MIR3912, NCKAP5L,
HPS3, DDX3X, ISY1, OC90, CDC20B, ZNG1E, ATXN7L2, MRGPRG, OXSR1, ARFGEF3, DGAT2, ESRP2, KDM6B, NDUFC1, RIMOC1, LRRC43, CNRIP1, FGF10, C18orf32, CTSD, MAN2C1, DHX37, LIN7B, GRB10, HEMGN,
C1orf54, MAP4K5, MIR30E, GATB, CEP41, GLIS3, HADH, KDM6A, CREB3L3, AP5B1, GDAP1, GPR78, H2AC7, JAGN1, LOC554206, MDM2, KRTAP5-7, FGD2, KRTAP3-1, CIB1, ALDH3B1, GPR33, MIR200C, KNCN, CROCC,
DDX18, CLIP4, VCF2, GATA3, H2BC8, MVB12B, CHAT, ICE1, SINHCAF, GIPC1, CNNM1, CASP9, MARCHF4, P4HTM, CALR, ADAMTS20, GFRA1, DNM1, MSRB2, LIF, NMS, C2CD2, OPA3, CRHBP, LOC150776,
PHF13, CA5A, MIR3649, CNOT8, MIR4657, ACOX1, GAB1, MND1, CHAC1, CCNE1, LRRC3B, GUSB, KIF22, CALCRL, ASS1, MIR4665, MAP4K4, CDCA7L, GRM2, PLIN4, CEBPE, GINS1, BTBD6, MAFG, ME3,
PCDHB6, GAK, DDOST, LONP1, CASP7, MUM1, VPS50, DUS2, NLRC3, DECR1, GNL2, CHKB-CPT1B, ALDH16A1, PLIN3, LYSMD4, NRN1L, DARS1, LINC00526, LOC90784, KLHL18, DNAJC28, CENPBD1P, CHRNA4, DTWD1, MIR130A,
CPQ, C1QTNF6, H2BC4, ONECUT1, ADGRG5, ALDOC, PIP5K1B, GOT1L1, EML1, COXFA4, MIR2110, PI15, NKAIN1, DPY30, C9orf43, GRM4, DEF8, DMTF1, CMTM6, FARSA, PIWIL4, SELENOI, LRRC63, P3H4, MIR3687-1,
FLYWCH2, FABP5P3, NOP16, PIGH, ANAPC13, FOXN2, GAD1, PLD5, PNPLA5, NBL1, POLR2M, ATP6V1B2, IFT122, CFAP96, PLK4, NBPF10, MSH5, GABRD, CSTF1, EBF1, NIF3L1, IDH3G, JRK, ETS2, YJU2,
MIR4526, ETFBKMT, CHSY3, FTSJ1, HSF2, HYAL3, ITIH3, MTR, MIR4710, HTRA2, DSTYK, HERC4, C22orf23, GRM3, SMIM26, CA5B, GLE1, H4C13, ELL2, LHFPL3, JMJD1C, CALY, GPATCH3, NPC1L1, CHORDC1,
DAB1, INKA2, MRPL18, FAS, CTCFL, MRPL52, DLK2, KCNH6, LOC100133091, ACYP1, KCNH4, APOL2, LRIG3, MAP3K4, IL1RAP, HNRNPUL2-BSCL2, GPR50, CEACAM3, BTF3L4, EIF1, NOS1AP, PRIM2, GNG11, MIR2392, KNSTRN,
MRPS7, GDF6, MTFP1, ACBD5, HLA-DRB5, PAPLN, DLEU2, IRX5, DDX54, CRTC2, CYBB, C11orf71, ERV3-1, GIMAP6, IFT27, MX1, PIKFYVE, GPKOW, ACAP2, KIF11, MFSD12, KIF13B, CTAGE1, MADCAM1, MIR4280,
LONRF3, BCAT1, POLR2B, CRAMP1, NYNRIN, FKBP2, PMS2P1, CARD8, H2BC14, CLVS2, IMPA2, GOLGA3, NBPF3, DMAC2, ELANE, ARMC8, HAND2, BARX2, P2RY1, CDH7, EXOC3, NUDT19, ATR, ANKRD36, MIR3648-1,
FBXL5, IRX3, NHSL3, DIXDC1, CLDN22, OLFML2A, CIB2, LDLRAD1, ALDH1A2, PDZD9, NHEJ1, BMP6, ABCC3, NDUFB11, ADCYAP1, CIRBP-AS1, NDUFAF4, LGI3, NUDT12, LIMD2, HEXA, MT1X, CDK12, FRYL, CCNQ,
FA2H, MIR4500HG, PPP1R7, CHRM1, AMER2, FAM107B, NDUFS8, MMP11, EMC3, EIF3J, NXF2, CYSRT1, GNPAT, LIPA, GTPBP4, GNAT1, LAPTM4B, ARPP19, DENND2C, ELMO3, FAM47E, HNRNPA0, CCZ1, MIMS2, GORASP2,
CERS4, DNAH12, MIR4646, MGST2, CNPY1, EPN1, GCNT2, LOC100134368, PARD6B, MPC1, GPX7, ASPDH, BMF, MAP3K21, ALKAL2, MARF1, DNAJA3, MIR614, NEURL1, PPP1R18, IKBKG, DLAT, CLTCL1, ZNF22-AS1, NAPB,
PRKCE, ACE2, GGNBP2, MIR205HG, DEAF1, ADAM19, ACTR6, BRD7, OCLN, PITPNM3, CLPTM1, CRY1, BTBD19, CERKL, CTPS1, GALR3, IFIT5, PAQR8, CDC42BPA, FDXR, MT1DP, AFG3L1P, ARID1A, CIRSR, ATP8B3,
PHLDA2, GSTZ1, MELK, ATG12, CLN3, LY96, BRD3OS, ATP2C2, MIR106A, CLMP, NAGLU, ENPP1, SLC71A1, GORASP1, ANKHD1, MIR3128, ARRDC1, POTEF, CDC20, PRKAR2A, HS3ST1, DBF4B, KIAA0319L, C2orf15, LOC441666,
NDUFS3, CRIP1, DOP1B, EHMT2, DYNLRB2, IL17RE, BOK, METTL17, HTR1E, CROT, FLJ44635, MCRIP2, BUD31, EXD3, MIR648, MRGPRF, MEGF8, MC5R, LAPTM4A, GEM, CISD3, NAA40, MED23, LOC100506548, PABIR2,
PLA2G4C, PCOTH, DCP1B, LINC00265, CEP85L, ARHGAP11B, DCP1A, MYLK, EOLA1, MGAT3, CSNK1E, RACK1, EIF2B3, HLF, ABCF2, CDX2, CLDN19, PLA2R1, DENND10, CD83, LAMP2, GEMIN5, CDH4, ALS2CL, TAFA2,
CALR3, EXOSC6, C1GALT1C1, OR2L13, LEO1, NUCKS1, PLOD1, BSDC1, ITIH1, FEN1, CAPNS1, NQO1, ITGB1BP1, MRPL12, LOC100506136, CYP1A1, LRIG1, DCP2, MLX, IMP4, NUDT8, DDR2, CAND1, ORMDL2, ANXA3,
KLF6, DIRAS1, PIGM, PIR-FIGF, ALMS1, PRDM5, DIPK1B, LOC100133315, KEAP1, ABI1, LOC642361, BAP1, PSMA3-AS1, DNAJC17, HOXC9, PLAAT2, PMPCB, APBB1IP, KCNK4, C9orf163, DDA1, HGD, LOC554223, ALG8, CCDC22,
HSCB, CDKL2, CABIN1, FBXO22, ARL6IP6, GPR137B, CALU, LOC100287036, BTG2, HOMER1, MAP1LC3B, MFAP4, PNISR, GTF3C2, BLMH, ARC, ADAM17, GAS2L3, KRIT1, MIR4695, ALKBH2, GPS2, NARF, BTBD17, APAF1,
CRB2, COA3, A1CF, PHYHD1, ARX, PAXX, MIR96, ETF1, CAMTA2, DDX60L, CELA1, CERCAM, DIPK2A, POLE4, NCKAP1, MYO5C, BEST4, DNAJC5, GSAP, ADGRE2, CSRP2, PDE5A, CCDC28B, FBXL14, LAX1,
GDI1, MIR9-1, MTHFD1L, MMADHC, DHDH, PPP1R14C, CHDH, LOC100507377, EXOC3L4, FAM156A, ARHGAP5, EEIG1, NAB2, LY6D, CDK4, HMGXB4, KCNQ5, EGR1, MMP15, CBX3, CACNG3, AP2S1, DHX9, MOGAT3, MFN1,
ARRDC1-AS1, CEP57, PHLDA3, NSA2, NDUFS1, P2RX6P, DEK, H2BC21, ARMCX6, KIAA1549, CPSF2, PCP4, GLIPR1, MRPL35, CPEB3, MIR3064, MRPL40, DIO1, PLCD1, HECW2, MAP3K12, BCL11B, CAMK2B, FOXP2, LINC02872,
MTMR10, GABPB1, CCK, MTRES1, ADRA2A, CC2D1B, ARL9, GDF7, FAM90A1, AAGAB, CLDN16, EIF2A, FASTKD3, ACOX2, NME7, NME1-NME2, MAP7D1, ODR4, HCLS1, BCL7A, CMAS, LOC646938, LHB, APOBEC3F, HROB,
MIR4739, HNRNPL, NCOR1, RUSF1, ARPC5L, LOC286359, EMD, MIR3158-2, AKAP7, FCGRT, EIF4E1B, GABRB3, CD79A, LDOC1, IL20RB, FTCDNL1, ATP6AP1, NRAS, DCAF4, HOGA1, HYI, CBFA2T3, PANK3, ELOVL7, DENND6B,
INTU, ANAPC10, NOL7, PIGC, ITK, DNASE1L2, BCAT2, BORCS8, COG3, LINGO1, HOXD9, BRAP, LITAF, OPTN, LINC01551, CHID1, EMB, CHURC1-FNTB, CERS2, MPP2, HUS1, CYS1, CCDC160, EBI3, ART4,
FASN, ARAP2, LY86, EVA1B, HOXA3, GABRA2, BLZF1, CCDC181, MARCKS, GFOD1, GCSAM, ACYP2, MIR4488, IGFBP7, COX17, MRPL22, HOOK1, CAPRIN2, RLIG1, PRDM11, ATP6V0B, MT1H, GMEB2, COL12A1, BICRAL,
CDC45, MOB3C, ITGA5, COL21A1, PPP3CB, FREY1, PRLHR, MKKS, PCYOX1, KCTD15, ATP6V1D, DROSHA, IL10, ING2, HSD17B10, CNIH3, KCNT2, PPP6C, ANO10, HNF1A, NAA60, LOC100132891, LIMD1, ADRB2, POLR2L,
ALDH4A1, CDC123, MCM3AP, CGAS, CPT1A, PNO1, ATXN3, ITFG1, GBA2, CFL2, GINM1, MIR591, ARHGAP4, PARD3B, LYSMD3, GALC, MPRIP, PADI2, ERMN, MAPK11, FBXL8, PLEKHG7, MBD4, LOC653486, PLA2G12A,
FUOM, DAP3, MIR153-1, EDC4, GIMAP2, CSTF2, PLCG1, MIR2277, FCHSD2, LOC729506, MIR3605, CNOT4, AHDC1, DCDC1, MS4A7, CCDC61, ABHD11, MIR4466, MTHFSD, MBIP, CASP2, HUWE1, ERI2, PFKFB4, MIR1260B,
HIF1A-AS2, HELLS, CSRP1, KIAA0513, ATP2B1, ANO8, LOXHD1, PDS5B, COX8A, GGA3, CST9, KIAA0319, DCAKD, PEX26, HCN1, NBEAL1, IQSEC3, CEP70, NAA38, MRPS2, PKDREJ, CTU2, EGOT, MCHR1, CDK8,
DIAPH2, B4GALT2, BAGE3, MCAT, PI4KB, EXOC5, ASAH2B, C8orf58, CDYL2, BCAS4, C10orf71, ECT2L, LINC00652, BDH1, ODAD2, CHML, NMUR1, NUDT4, BRMS1L, ARMC1, CFAP100, ING1, LTBP2, GLIS1, CPLX1,
CCDC170, GALNT7, GABRB1, EYA3, IRAG1-AS1, CTSL, PGBD5, PIF1, BMP8B, C12orf57, FCER2, MGME1, PRO0611, LINC00473, PCDH8, MEGF9, LPAR1, MTCH1, LINC00051, HOATZ, MIR93, CPLX2, PROSER2, H4C2, CHCHD1,
NLGN4X, ARL5B, PPP2CA, CD300LG, CSTF2T, CNTNAP5, GNA13, KCNE2, MLXIP, MTFR1L, CDIPT, MIR22HG, B3GNT4, LOC100287042, MIR10A, MIR141, NME5, CDC25B, LARP6, OSCP1, CDH3, ABCC10, H2BC12, HIKESHI, KIF17,
ANKRD18A, CLDN20, LCA5L, PRDM4, HOXC6, TENT5B, COPG1, HNRNPDL, DPY19L4, CDC42EP1, MOSPD2, MIR3917, IL2RB, LOC646762, DNAJB13, CHCHD4, ERO1A, POLR3G, PIP4K2B, IFT80, MIR4766, MIR3621, HBA2, ENTPD3, DDHD2,
MAPK8IP2, DEPDC4, APH1B, C19orf53, FAM171A1, CDH13, CAV2, CYYR1, CISD2, BRWD1-AS1, HMGCS1, LOC100379224, MIR223, CAV1, FZD4, FAM86B2, DUSP2, ARFGEF1, CRNDE, PGC, PHACTR3, MIR4784, BLOC1S5, MIR4740, CD72,
C1orf159, METAP1, AGPAT1, OSBPL7, LOXL3, LOC100129518, ALAS2, MSTO2P, OSCAR, NOC3L, LOC154761, MSANTD2, PKIG, ANKMY1, AKT2, BHLHE22, HMGB2, INF2, MIR181A2HG, FOXE1, ACKR3, GYG2, GTF3C5, PLGRKT, DDX19A,
NAIF1, APC2, FAM221A, KCTD18, ANKRD35, GGTA1P, CDC26, LOC400958, IVNS1ABP, MTHFR, FBXO48, TMEM272, MANBA, E2F8, AGTRAP, BDKRB2, ORC3, DNAJC5G, MIR92B, PAK1, FAM163B, DGKD, ATOSB, MRPS22, ANGPTL4,
POLR3H, MSRA, CYRIA, LY6G6F, SELENOH, CLUH, JUNB, MIR376A2, CCDC60, CBR4, KPNA7, ELP2, HPN, NHSL1-AS1, BRINP2, LAMA3, MIR7-3HG, CASD1, DCTN3, KRTAP4-8, LIN7A, KIF13A, AURKA, NDUFC2, ESR2,
ERICH1, NSMF, CILP2, FAM86FP, CCP110, APOO, NUDT6, EMSY, HOXA4, PA2G4P4, CHTF18, BRF2, ANG, CIMAP1B, LRRC45, CD164, EHD4, KLB, PDF, FITM2, ASB9, MIR4540, ALPK1, ALDH7A1, MIR620,
CDC6, CNST, CASP8, PHB1, NFIC, LENEP, FBXW9, NUP153, EP300, ANKRD28, HPS5, EMC1, NTN1, MIR4667, CD8A, CENPI, IGF1, ERF, P4HA2, CFAP410, LINC00240, NAB1, LPCAT1, VPS35L, C1QBP,
NPAS4, GPHRA, LRRC24, MAP1B, HELB, HNRNPAB, ACTR3C, AARS1, MRPS21, C1D, KCND2, BTG1, FSD1, CD82, MAIP1, TSLIG3B, NDUFAF2, B4GALT4, FKBP11, BAZ2A, CADM1, HARS2, GATA6, LY6S-AS1, IREB2,
PLEKHM3, MCTP1, ENPP7, TMEM267, KIF18B, AP4E1, EPB41, CTDSP2, NID1, LAMA1, PPIL4, KLF10, ENKD1, LRRC37A5P, DUT, EXOC3L2, DENND2A, ITGB3BP, CIAO2B, NEK3, IL2RG, GNB1L, MRPL57, HDLBP, PLD2,
HCN2, ERVK13-1, HRH2, GUF1, MAMDC2, ARL6IP1, PPM1H, PBX3, MUC15, MIR937, IL3RA, CDK11B, ADCY9, DYNC1I1, CIMAP2, CHIT1, DBI, LINC02870, MRPS33, H3-3A, MRPL15, EMC6, FAM227A, CYP4F12, CACYBP,
MIR1908, HERC6, KLHL2, LYRM4, DHX29, SPMIP4, ERGIC1, DPH6, MTMR1, INAVA, NAT8, DDAH2, PPA2, P4HA1, MBTD1, PPP2R5E, MCC, BRPF3, BHLHA15, BBIP1, ERRFI1, LRRC8A, HLX, MYL12A, NPAS2,
ANPEP, NOTCH1, MVK, CALHM6, LINC00111, KCNQ1DN, CCDC71, FGFR2, PEA15, MLLT3, LTV1, IQSEC1, LINC02909, PPIP5K2, MOB4, C20orf144, DYNLT1, METTL2B, MKRN1, CD3G, LRCH1, ARID5A, GPAT3, PPP2R3C, EPDR1,
HRH3, CRTC1, PIK3CB, FBXO6, CDK13, MIR4787, PDCD5, ABHD14B, ATF5, MIR1227, PPA1, DOC2A, DVL2, DRC12, MIR320C2, AP1S3, RUBCN, CLP1, MLXIPL, ARL15, MFAP2, CDAN1, HEY2, EFNB3, JADE3,
HYDIN, EFHD1, EXTL1, PIGX, OTX2-AS1, PCDHGC5, ITGA8, CRAT, PPM1B, KCTD3, MOAP1, MIR3148, KCNK2, HS3ST6, NENF, MYPN, FAM221B, C22orf46P, MRPL14, MIR3928, MYO5A, PEX12, HRC, PDE7B, CPED1,
MRPS17, OSBPL2, COPE, ASCL1, POLR2J3, FPR1, OSTC, FRAT2, GRB14, CLINT1, EBPL, IRX6, DMXL2, PEX11G, BRI3BP, CMTM7, ERC2-IT1, CLEC2D, GFRA3, OSBPL10, CAPZB, LHFPL1, LMOD3, INSR, IVD,
PIGN, MIS18BP1, DICER1, CNMD, MRGPRG-AS1, DNAJC15, CSNK1D, MIR3682, CDK2AP2, FAIM, ALG13, ERN1, PPP2R5D, CUL3, EPHA7, AOX1, KHK, NONO, OSBP, HSD11B1, MAP3K14, ARID2, MIR3176, TMEM131L, CYP26C1,
ADRA1D, IL17RC, BCAR1, FBP1, ARHGEF4, GATAD2B, PCDHGA10, CCDC87, DTNB, ADAMTSL2, CCDC191, MYH9, ADI1, MIRLET7E, DNMT3A, POLR3E, ACSS3, AFF1, OTUD6B, ADH5, FNDC10, PLXDC1, NAA80, CC2D1A, ATP6V0D1,
GTF2A2, NFIA, CAP2, PPP4C, ARL17A, PPIC, KIF6, PRKAB2, CASZ1, FGF19, MPC2, CASP12, PMS1, NCOA3, GAN, MTIF3, NPM1, MAP2K2, DYNC1LI2, COX15, KLF15, PPP2R3A, GFM2, PFDN6, FANCF,
MCF2L2, CHKB, GDPD3, BRAT1, CYTH3, COX20, PDZD7, CLPX, LYNX1, ASPH, PKN2, ALPL, OR5B21, PAXIP1, NUDT9, PABIR3, EPHX3, FLJ42393, BLM, IPO8, CHGA, LUC7L, FOXL1, PACSIN2, LRRC56,
FPGS, MIR3665, NPC2, EIF4ENIF1, NLK, LOC647323, CRTC3, LOC100134868, MORF4L1, ACTL10, LFNG, ILKAP, A4GALT, CYB5R2, ABHD18, CCDC90B, PPP1R12A, CBARP, CD38, GULP1, BANF1, MIR125A, KPTN, LPCAT3, NR2E1,
ATF7IP2, CCDC124, LTB4R, NUP188, KLRG2, LOC645166, ODF2L, AP1G2, CBR3, FLII, DHX8, B3GNT5, EPC2, MIR4683, HACE1, CASP4, OR13J1, ARL4C, PHF23, NLRP6, PAQR9, LOC100506746, LRP10, ATF2, NUDT4B,
DDX21, MIR663B, CEP20, EEF2, FSBP, ABCA8, LOC728175, PPP1R3B, GGACT, BKGD, CMYA5, PPP2R1A, TIMM29, COX5A, KDSR, MIR145, CCDC163, PASK, PDRG1, IRAK2, MIR199B, LOC652276, GUCY2EP, CCDC85B, FAM20B,
GLT8D1, OTULINL, PAK2, IFNG, CERK, FGF8, IFITM10, MIR4674, CPNE9, HCFC1R1, HGFAC, CBFB, HILPDA, KLHL30, ALDOA, CLHC1, CPE, PPT2, AGPAT5, CES1P1, MIR628, ELL3, ADAMTS5, GOSR2, GTF2H5,
H1-4, PDHA1, PGBD4, PHC3, KDR, MRPL53, H2BC7, INTS7, AOAH, COPS3, ANKS4B, FBXO21, COA1, ANKFY1, ABCA17P, FUT2, LAMB3, AOPEP, MIR3150A, KIF9, MYO1D, CLCF1, DCAF11, GIMAP7, ALYREF,
LYN, HIC2, NTF4, GGA1, DGCR8, PLOD3, LDAH, ACP1, GNB2, MTCP1, GTF2F1, C2orf72, DMAP1, PEX16, PDIA4, KDM5D, PLXDC2, ANP32B, DDX46, CD68, ASIC1, IL17A, PCDHGB7, MBLAC2, LRRC61,
FOXA2, PNCK, JPT2, PIK3C3, NR3C2, CCDC157, CSF2RBP1, H3C11, MRPL54, ACAD10, IQUB, DLG5, ADAMTS7, CLDN4, GHSR, LINC00426, PDLIM2, ACVR2A, COL6A1, KCNJ3, CCT3, PPP4R4, DCAF8, FUT5, GFI1,
EMC9, CENPN, FBXL22, DUSP9, DYDC1, MIR4468, CCDC66, ABTB2, DGKI, ABAT, MYL6, GPC1, IFITM3, MPV17L, QNG1, SLF1, GRHL2, CHRNA7, KDM5B, ITGAL, MIR2116, KMT2A, NUAK1, DET1, HMX3,
EMILIN2, CEPT1, COMMD7, LOC143666, CT55, BAGE2, MIR18B, PPP6R3, COL3A1, AKAP12, AHCTF1, PBRM1, PHPT1, CAMK2A, MGC45800, PDSS1, JAKMIP1, BCKDHA, COX7C, PLAAT1, APOBR, MPZ, KCNK9, ITSN1, CFD,
KCNF1, GPR146, CDR2, MSC, MAT2A, CBS, COL24A1, TLNRD1, NUP155, PGLS, LOC285626, MIR3662, EPS15L1, PTPA, CDK20, CEP170B, OIP5-AS1, MTRF1, LCAT, ANKRD37, POLG2, FBXL6, CPSF7, PRMT7, NXPH3,
CENPC, ABCG4, LSM4, PDCD1, MIR4519, COX7A1, HR, PNMA1, ADRA2B, POMZP3, CYP2J2, AGGF1, NCALD, DPYSL3, NCOA2, NKX2-1, FAM174C, KLF1, IRAG2, NMB, C20orf203, PUM3, CEP95, COMMD3-BMI1, CCDC91,
HSD17B8, FANCD2, KLK13, FCF1, DRAM2, ENAH, POMGNT2, PHF14, PHLPP1, CYB5R3, DDX55, COPS5, EXOC2, PDE1B, ACD, CKB, MIR1282, LRRC8D, PRDX3, EIF1AD, PAAF1, ETFRF1, KNL1, GSTM2, PCDHB5,
OTUB2, POU4F1, CHD1L, DUSP21, CENPL, DCLK1, PELI3, COMMD2, FBXL18, HERPUD2, CCDC77, OAT, AKR1C4, C16orf86, FNDC3B, BORCS7, CLTC, ANKLE1, LTK, ALDH1L2, LRRC59, CHMP1A, CENPV, COXFA4L2, PFKL,
MIR4529, PIBF1, KRTAP12-4, DRD1, DPP7, C6orf47, ARHGAP17, KREMEN2, DUS3L, JARID2, MLLT10P1, H4C9, AQP5, EFNB2, KIF5A, NPR3, CCS, GPCPD1, DSCC1, METTL1, CYP2U1, CYP51A1, MAMLD1, MIR4779, MYT1,
CCDC42, AGRN, ARFIP1, FRY, BOLA3, IL18BP, ACOT4, MRPS15, GJD3, EEF1E1-BLOC1S5, ANGEL2, DUSP6, LOC100132111, IL40, EYA4, POMT2, BID, PHKG2, NMT2, BACE2, MIR3913-1, NOSIP, DNAAF1, DMC1, ELP6,
LOC100130417, KCNA2, PAFAH1B2, MAP6, NUDT16, TAFA3, MIR3650, NKX2-6, LOC653653, LPCAT4, NME4, LBR, FRG1BP, DNAJC4, MRPL51, ECM2, CCDC106, NKAP, HES3, MYH16, POLN, IL12RB2, CHCHD6, HDX, CLPTM1L,
KLF2, FOXF2, LOC728730, AP4M1, PIAS2, EID2B, BST2, FGF14-IT1, MIR3131, LOC100128164, HSPA4, NNAT, DDX27, DDHD1, PIN1, POLR1C, DYRK2, MGAT5, LZTS3, ELP5, FAM120A2P, MGAT1, CENPU, PRDM1, MBP,
IGF2-AS, KAT2A, FZD8, LOC392232, CSF1, H2AC13, HIVEP3, GMIP, IFNGR2, KRABD4, CST3, CHAD, GLI3, NEK5, PAPSS2, COMMD8, OARD1, AGMAT, ERC1, DYNLL2, HYCC2, FBXO5, KDM5C, CCDC134, MXRA7,
CALHM2, CHST2, FERD3L, LAD1, ANKRD50, ACAD9, MIR1181, ABHD17A, MEX3B, ATXN7L1, CRCP, MMP24, HFE, E4F1, CAMK2G, RHEX, NINJ1, CDC5L, CCL16, HNF1B, KIAA1328, IL11RA, MRPL11, NACC2, EFEMP2,
LRRFIP2, FGF14, DPY19L3, CCT4, DNAH6, IL17RD, EWSR1, MPZL1, PHLDB3, BCKDK, NDUFAF1, STEEP1, CNTN5, IL22RA1, CASC2, GOSR1, GHRLOS, KEL, MAST3, GEMIN8P4, CSKMT, CLDN24, ERG, NBPF1, LINC00475,
MYADML2, LAP3, NPC1, GLRB, LSS, C14orf39, PPP2CB, HSPB7, DAPK2, LOC100129917, GPRIN2, MMP28, NPY2R, MIR4276, FAXC, CCT2, PQBP1, CLDN25, LRRC58, MARCHF6, MTARC2, MICOS10-NBL1, DCTN6, CDH1, PITPNC1,
CFAP298, GAST, ASCC1, LOH12CR2, ERBB4, COL20A1, NRDE2, NEUROG3, ADAM8, PLOD2, ANXA5, KICS2, COQ8B, MIR4713, CD47, CES1P2, NCR3LG1, ADCK5, HLTF, MPHOSPH6, AFMID, KCTD20, MIR1304, MPHOSPH9, NUFIP1,
PROKR2, SPMIP3, ATP6V0CP3, GRIN2B, GGA2, NCKAP1L, BRD3, EPHX1, ADGRG1, MACROH2A1, TMEM268, ADNP, NUDCD2, HSPE1-MOB4, LGALS9, HLA-DMB, POU4F3, CTNNB1, RIGI, CLEC3B, ATXN7L3B, GPN2, LAT2, EPM2AIP1, HCRT,
ANKRD39, ASNS, IKZF3, MIR4716, ADAM23, GOLT1B, LRRC4B, MED16, COIL, DNASE2, MROH6, EVC, CCL22, HSDL1, MAST2, OAF, MIR4258, MIR3684, NCKAP5, MDK, INSM1, ALK, CACNG2, PDZD11, PLSCR4,
FYB2, GPN3, NELFCD, AK3, FANCE, MUC7, MKLN1, ANGPTL1, ARPIN, CCNI, MRPS16, LRP2, CEP290, CACNA1E, LANCL2, ARHGAP27, CUEDC2, NSD1, NUP214, BLTP1, CDKL5, PLEKHD1, LIME1, LARP4, HIPK3,
POLR2C, AFG3L2, GRHL1, NACAD, CMAHP, PIM2, NELFA, NGFR, CD86, CNOT6, CFAP58, CAT, EVPL, PLAC8, RAB5IF, BIN2, METAP2, TENT5A, FSIP2, APIP, GPR15LG, CAAP1, DKK1, KDM8, FEM1A,
ANXA4, POLD1, SNHG29, PLP2, BBLN, MED22, LOC100507250, DNAI2, COL26A1, CASTOR2, MAPK8IP3, NT5DC1, HNRNPA1L2, CHRND, KCNN1, FBXO8, EFHB, EXD2, FAM89A, LGALS17A, LHPP, NUP35, EEFSEC, IL15, OR6C1,
ATG5, MIR611, SLC60A2, ACBD4, PON3, ANKRD20A5P, EZH1, LRATD2, EML4, AFF2, LPIN1, LURAP1L, WASHC2C, COTL1, NIPBL, CYB5D1, IAH1, LOC286189, ARFGAP2, FABP1, FUBP1, P3H1, H2AC14, BORCS7-ASMT, KIF19,
ERGIC3, LRATD1, CEP104, MIR3199-2, CORO6, PHF21B, PARP6, MAP3K7, PLS1, PGAP1, MORN2, MAML2, DLGAP5, MINAR1, ESPN, ARHGDIB, CD300LB, HSPE1, KIF4A, CCDC102A, IL4, IRF6, HPF1, HMGCLL1, PPP1R16B,
KCNT1, LYPD3, MPZL3, MAPK3, POLE2, HYOU1, C1QL4, NFKB1, MUL1, AFG1L, NDUFB9, LOC100288842, GNAI3, CYP26A1, MIR4781, LOC100505549, POU2F1, IL15RA, VMA22, GRK2, GATD3, MLLT10, CCDC93, FAM111A, OGG1,
NR2C2AP, CARMIL1, MIR195, FBXO11, BSPRY, NOXA1, PIK3C2B, MIR3188, GREM1, LMBRD2, GSS, CCDC74A, HEXD, ANP32E, FAM201A, MIR4508, PHF11, ALG5, PPP1R26, LRRC52, DYNC1LI1, MAPDA, DSG2, LTBP4, USF3,
JAML, HAS3, PIK3R5, MXD1, IP6K2, CHMP5, FNIP2, PAQR7, PRADC1, MRPS5, PEAK1, ESCO2, FADD, MIR4727, NMNAT2, GIMAP4, ASIC4, CCDC150, CHL1, PGAM1, B4GALT3, CLGN, MTA2, HAUS6, ITPRIPL2,
BBS10, COL4A3, ADAM10, CBFA2T2, LAMA4, M1AP, PKD1, PCP4L1, FAM234B, C17orf58, PACRGL, FGF9, DNM2, FAM222B, DYNLT3, LOC155060, MIR3913-2, CCSER2, FBXW11, BSN, QTGAL, ZNG1A, PMCH, PLCB1, CCT6B,
NDC1, ASGR2, CNTFR, PET100, C4orf36, PLPP7, LANCL1, MEGF10, DKKL1, AKR1C2, MIPOL1, PNKP, GBP4, GRAMD4, RMC1, FGF2, ACOT1, NR2C1, LAMTOR2, ACP2, HDAC8, CA11, CCDC68, CYTOR, CDKN2B-AS1,
BLOC1S2, ARHGAP25, KCNN2, CREBRF, PPP1R9A, HLA-G, CENPF, ABHD12, COL14A1, MAP3K5, MGA, CAPN1, DNAJC21, PPFIBP1, CCDC89, AGAP3, ING4, C18orf63, ACP4, KLHL40, HELT, IKBKE, LOC100506083, LINC01816, MIR4736,
CRYAA, PLCL2, PLEKHA5, LTA, CATSPERE, GCC2, KYAT1, PALD1, ASB11, NOVA2, FOSB, GABRR2, HOXB5, HARBI1, LOC100507140, ALOX12P2, KCTD16, MVP, NUBP1, MUTYH, PRICKLE4, HPX, ADAMTS15, PCGF6, MCM2,
MLEC, CTSS, CDK17, PPL, PIGL, COQ5, CRLF2, FBXL19-AS1, PKP2, SAXO4, LDLRAP1, LOC100505715, KCTD5, MRAS, CGNL1, IQGAP2, GPAA1, LINC00852, PDHX, PCBD1, IGF2R, LST1, BDNF-AS, PAIP2B, CLMN,
LRP11, ANAPC11, BPNT1, MIR545, BRK1, NOMO1, CSRNP2, KIF5C, ABCA1, CRABP1, DFFA, PNP, DCUN1D1, MLYCD, ACOT8, NLE1, CCDC144BP, CDH22, DNAJC30, ELFN2, IGFBP3, CTIF, CCNA1, NUDT10, CDC14A,
HOXB3, CLASRP, DAW1, CPA2, HNRNPH1, CLCN4, MIR4273, MIR4754, NPAS1, MAGI3, MT3, EIF4B, MBNL2, NMD3, MT1L, ASB13, NEDD4, MIR3939, FAAH, POLD2, MMRN1, NTN4, KLLN, PCK2, ADGRL4

Link: http://www.ncbi.nlm.nih.gov/gene/4601
